Regulation of Ras family activation
Rattus norvegicus, NCI-Nature Pathway Interaction Database, Enrichment Map gene sets

Note: members projected from human orthologs

Genes (26):
Camk2b, Dab2ip, Grb2, Hras, Kras, Lgals1, Lgals3, Nf1, Nras, Plce1, Prkca, Prkcb, Prkce, Prkcz, Rabgef1, Rasa1, Rasa2, Rasal1, Rasgrf2, Rasgrp1, Rasgrp2, Rasgrp3, Rasgrp4, Rin1, Rras,
Sos1
